Organism: Rattus norvegicus
Source: miEAA, miRBase Seed family mature

microRNAs (1):
rno-miR-203b-5p

microRNA set: GUGGUCC
